# muscle precursor cell

Organism: Danio rerio
Source: FishEnrichr library Anatomy GeneRIF
Set type: genes linked to the term through PubMed papers that mention both

Genes (10):
meox1, grk3, wwtr1, yap1, grk5, itga5, pax7a, snai1b, pax7b, fn1a
